microRNA set: Wdr37
Species: Mus musculus
Database: miEAA, miRTarBase mature

microRNAs (8):
mmu-miR-9-5p, mmu-miR-3473a, mmu-miR-882, mmu-miR-181a-5p, mmu-miR-185-5p, mmu-miR-26a-5p, mmu-miR-340-5p, mmu-miR-17-5p
